Organism: Sus scrofa
Source: Gene Ontology annotations
Aspect: molecular function
Evidence codes: IBA biological aspect of ancestor; IEA electronic annotation

Genes annotated directly (3):
- MALSU1: enables, IBA; IEA
- MPV17L2 (MPV17 mitochondrial inner membrane protein like 2): enables, IEA
- NDUFAB1 (NADH:ubiquinone oxidoreductase subunit AB1): enables, IEA

GO term: mitochondrial large ribosomal subunit binding
Binding to a mitochondrial large ribosomal subunit.
Identifier: GO:0140978
Synonyms: mitochondrial ribosomal large subunit binding
Parent terms: is a ribosomal large subunit binding; is a mitochondrial ribosome binding
